Organism: Arabidopsis thaliana
Source: Gene Ontology annotations
Aspect: biological process
Evidence codes: IDA direct assay; IMP mutant phenotype

Genes annotated directly (3):
- CYP98A8 (cytochrome P450, family 98, subfamily A, polypeptide 8): acts upstream of or within, IDA PMID:27713409; IMP PMID:27713409
- SHT (spermidine hydroxycinnamoyl transferase): acts upstream of or within, IDA PMID:19077165
- TSM1 (S-adenosyl-L-methionine-dependent methyltransferases superfamily protein): acts upstream of or within, IDA PMID:19077165

GO term: spermidine hydroxycinnamate conjugate biosynthetic process
The chemical reactions and pathways resulting in the formation of spermidine hydroxycinnamate conjugates.
Identifier: GO:0080088
Parent terms: is a biosynthetic process
